GO term: regulation of peptidyl-serine phosphorylation of STAT protein
Species: Mus musculus
Database: Gene Ontology annotations
Description: Any process that modulates the frequency, rate or extent of the phosphorylation of a serine residue of a STAT (Signal Transducer and Activator of Transcription) protein.
Identifier: GO:0033139
Parent terms: is a regulation of peptidyl-serine phosphorylation
Regulates: regulates serine phosphorylation of STAT protein
Child terms with annotated genes: negative regulation of peptidyl-serine phosphorylation of STAT protein (1); positive regulation of peptidyl-serine phosphorylation of STAT protein (3)
Aspect: biological process
Evidence codes: IDA direct assay

Shown not to apply (1):
Ret

Further genes annotated to more specific terms (4):
Ifng, Gadd45a, Ercc6, Ret
